# positive regulation of epithelial cell differentiation

Organism: Mus musculus
Source: miEAA, miRPathDB GO Biological process mature

microRNAs (11):
mmu-miR-135a-5p, mmu-miR-135b-5p, mmu-miR-23a-3p, mmu-miR-23b-3p, mmu-miR-34c-5p, mmu-miR-449a-5p, mmu-miR-449b, mmu-miR-449c-5p, mmu-miR-511-5p, mmu-miR-532-5p, mmu-miR-582-5p
